microRNA set: regulation of phospholipase activity (GO:0010517)
Species: Homo sapiens
Database: miEAA, GO Annotations indirect mature

microRNAs (4):
hsa-miR-153-3p, hsa-miR-34b-3p, hsa-miR-34c-5p, hsa-miR-7-5p
